PMC8260656-41467 2021 24380 MOESM4 ESM.xlsx-ERG EZH2-ATTENUATED ERG
Homo sapiens, Enrichr library Rummagene transcription factors

Study: PMC8260656
Set type: gene sets mined from supplementary tables of open-access papers
Resource: https://rummagene.com/

Genes (581):
DPYSL3, PARD3, GNG7, RAD51B, AUTS2, SLC7A8, SLC24A3, HNF4A, TLE4, ALDH1A3, EPHA7, MYLK, CMTM4, EEF1A1P5, CSRP2, TIAM1, NHSL3, STON2, ANKH, KLHL3, RARB, TBC1D14, PAM, ETV4, WWOX,
TNFRSF9, ABCG2, ZBTB16, BMPR1A, RHOQ, GATM, NPR2, ZNF341, DLGAP1, CMTM8, INPP5A, PPP2R2B, FGFR1, ARID5B, PPARG, BMP7, UNC5B, SLC2A5, TBC1D2B, USP42, MAP4, RNF38, ADAMTSL3, ST6GAL1, SMURF1,
FRMD4A, AHCYL1, SLC38A2, MRPL33, FBXL17, RASGRF1, LANCL2, SLFN13, KCNAB1, RFX2, HEY1, PACSIN2, BAIAP2L1, TCF7, RAB3C, KLHL17, ZNF385B, GNA12, SUSD5, STOM, SATB1, SLFN11, TMEM108, RGMA, RELN,
MMP25, CUX1, CADM2, MCPH1, SGSM1, GLB1, KIRREL3, ALPK3, FYN, SULF2, AKAP13, RBFOX3, ACTB, RFESD, TSG101, RHPN2, HPSE, LSAMP, E2F6, STK4, ANO4, LY75, DDIT3, SPTB, PPP4R1,
MAGI1, SYNE2, ILKAP, COMMD1, FECH, PDGFRA, KLF1, MPPED2, RNF121, ARSG, RAB21, DOCK1, EDEM2, ACAP3, ARID2, BRD3, FARP2, MAST4, NTN1, WNK4, PTGR1, BACH2, IGSF3, C2CD3, CNTNAP5,
EYA1, VEPH1, CRIM1, SERPINE2, ROR1, TBC1D9, ACMSD, BASP1, MMP24, PHACTR4, NAV2, ATP6V0E1, GNB4, SLC35D3, TPRG1, DSE, SYN3, H3-3A, SEMA4B, SLC22A4, FOXA3, COL9A1, FAM107A, UBAC1, NELL2,
ACSBG1, SORBS2, HAPLN2, WWC1, SNAP25, LEPR, CFAP251, GALNT14, IRAK3, TESK2, POLE, PLCL1, KIAA1217, EPS8, PRDM16, BOC, ENTREP1, ZEB2, EBF1, STIL, MBTPS1, MED27, APPBP2, CLDN11, BATF,
CARD11, SMARCD3, KIAA0319, MAML2, FPR1, COL4A4, DLK2, KIAA1614, STC2, GRIK2, AFAP1, CDH22, RPL18, RAB4A, NCOR1, ZFAND3, CCDC106, RAB31, GPR63, PTGIS, FAM174B, TGFBR3, NLGN4X, ALDH1A2, HOXC9,
SSBP4, SFI1, NFIX, TTI1, CHST11, OSBPL1A, GNAL, ARHGAP26, UST, GLB1L2, MED30, EMCN, SCAI, PLEKHB2, TSPAN31, DTNA, SIK3, LMOD3, TXK, GALR1, SVEP1, QPCT, EXOC3L1, PARK7, CTTNBP2NL,
HSPA4L, ATP1A2, DDI2, VAV1, TCTN2, NLGN4Y, COL14A1, ZNF236, IGFBP3, AVPR1A, TMPRSS2, SRRM3, OLFM1, SORCS2, TIMD4, CTNNA1, E2F4, CACNA2D1, PIGS, NIPA1, MEAF6, SCGN, TACC2, ITGB3, HEPACAM2,
PHLPP1, MPPED1, RNF103-CHMP3, MAGI2, EGFR, CYRIB, MFSD6, PRDM1, ERBB2, CDK19, RELA, CLIC5, PRDM8, SUFU, HOMER2, NKAIN2, NPHS1, IGF1R, RTN1, DERL1, FBXL7, RBMS1, TMX4, CAMTA1, RAB3B,
AKAP7, GLI2, RORB, KIF3B, STOX2, TPST1, WNT5B, WWC2, UBE2R2, EFHD1, CPNE8, PYGB, VAT1L, KANK1, DENND3, ZHX2, TXNRD1, FBXO9, CAV1, RCN1, DOCK5, MAP6, SLC8A1, B4GALT1, SLC22A3,
ABCC1, IRS1, PDE4B, LMO1, RPS6KA2, TBC1D1, RHPN2P1, NFIA, RNF150, SSH2, PPIC, FGD4, PXN, FZD1, RAB32, NTRK2, FAM89A, FOXN3, R3HDM2, PPFIBP1, PSMA5, PEX14, PLEKHG1, PPFIBP2, ETS1,
DNER, NTN4, TMEM86A, TLE3, EEF1A1, OPHN1, HES2, DIP2C, ABL1, UBR1, DYNLRB1, ATOH8, EDC3, C6, LGMN, PER2, PPP3CB, PACS1, FBRSL1, WSCD1, CDC14B, EDA, CTNNBL1, EZR, HK1,
ELAPOR1, SGCD, H3-5, ARHGAP35, SLC26A3, KCNK13, NOS1AP, NKX3-2, CDK14, NOC2L, CD36, LYPD5, GREB1L, MEGF9, TMCC2, CDKN1A, ERBB4, GAPVD1, ECE1, NR2F2, RNF145, MANBA, MAN1A1, CANX, PGAP1,
ZNF608, SLCO3A1, VEGFC, CHMP3, THAP4, RBM47, SPOCK3, BRD4, PAMR1, SEC22C, DYNC1I1, CAV2, THSD4, KCTD20, LPP, KCNQ1, DSC3, ALDOB, B4GALT5, SLC9A9, ASZ1, GSPT1, RIN2, PIK3CD, RERG,
ELOVL7, TMEM100, CPM, LRRK1, TRPM3, MME, SASH1, PCSK5, APIP, PDE9A, SSPN, CCND1, MYO3B, SULT2B1, DOCK3, EPSTI1, SIPA1L3, SPRED2, NTNG1, TEAD2, CES2, ATP8B4, PLXNA4, SH3GL2, CTDSP1,
UNC13B, HPSE2, UBE2E1, TMC8, KCNJ15, GPR153, TLL2, NRP2, MB21D2, HIF3A, MECOM, OPA3, EPHA5, PXMP2, RAB1A, ATG12, PDLIM7, STXBP6, PIP5KL1, EYA2, RUNX1T1, TSPAN8, SLC2A3, WNK2, NISCH,
RAB20, CLSTN2, ATP2B4, PHC2, SGCE, EFR3A, NRG4, TSPAN18, PHF19, ABHD2, SNX33, THOC5, IRAG1, FGF2, RNLS, PTPRN2, TBC1D8, CHCHD5, PTPRA, CHGB, AXL, ATP2A3, RUNX2, GNB1, ABCB9,
EDN3, ELL2, NCAM1, MECP2, TTC23, RHOBTB3, DEAF1, MSRB3, PITPNM2, PRKG1, PGAP3, ANP32B, CHODL, PTPRB, PALLD, HECW1, ANGPT1, RCAN2, MAPK14, MAPKAP1, DAP, BCL2L13, NAPA, FAM3B, N4BP3,
PML, ABTB3, MAP2K5, TCFL5, MYCBP2, MTA3, VAMP8, PLEKHM3, CACNB4, DSCAM, DPYD, TRPM8, SH3PXD2B, AMOTL1, JTB, RBMS3, TRIM8, DACT1, SETD7, GATA6, NR2F1, NID1, SIPA1L2, ACTR1A, RAB11FIP5,
ABHD12, APP, FLT4, CORO2A, CUX2, FAM193A, EWSR1, PPP2R5A, PHYHIPL, GRID2, LMO7, TMC6, CLMP, LHX2, SLC2A14, PDZD2, FAM149A, B4GALNT1, PEG10, MTFMT, UNC5C, ST8SIA1, CNTN1, SLCO2A1, PTTG1IP,
LY75-CD302, IMP3, RORA, VPS13D, EPB41L2, SLC8A2, VAV3, TSKU, ARHGAP20, NPY, MBD6, CDC14C, SH2B2, CNRIP1, FCHSD2, FAT3, PDE5A, BMPR2, ZNF516, TRAF3IP2, TPM1, SEMA3C, SCARB2, DBI, PREX1,
TFPI, GLIS3, LAPTM4B, NPAS3, KAZN, EPHB1
